ANAPC2 human tf ARCHS4 coexpression
Homo sapiens, Enrichr library ARCHS4 TFs Coexp

Set type: genes whose expression correlates most with the named gene across public RNA-seq samples
Resource: http://amp.pharm.mssm.edu/archs4

Genes (299):
ABCA7, ABHD17A, ACADVL, ACAP3, ACIN1, ADAM15, AKAP8L, AKT1, AKT1S1, ANKRD52, ANXA11, AP1B1, AP5Z1, APH1A, ARAP1, ARFGAP1, ARHGAP4, ARHGAP45, ARHGDIA, ARHGEF1, ARHGEF18, ARHGEF2, ATG2A, ATP13A1, ATXN2L,
ATXN7L3, AXIN1, BAG6, BCL9L, BLTP2, BOP1, BTBD2, CABIN1, CAMTA2, CAPN15, CARM1, CCAR2, CDC37, CENPB, CHD3, CHERP, CHMP4B, CIC, CIZ1, CLASRP, CLCN7, CLPTM1, CLUH, CMTR1, CNOT3,
CORO1B, CPSF1, CPSF7, CSK, CSNK1D, CSNK1G2, CTDSP1, CUL9, DAZAP1, DCAF15, DENND4B, DGKQ, DGKZ, DHX38, DLST, DNM2, DPP7, DUS1L, DVL1, EDC4, EEF2, EFHD2, EHBP1L1, EIF4G1, EML3,
ENGASE, ERF, FAM193B, FAM53B, FASTK, FBRS, FBRSL1, FBXL19, FBXW5, FLII, FZR1, GAA, GAK, GANAB, GCN1, GIGYF1, GIT1, GNAI2, GNB2, GRINA, GRK2, GRK6, GTPBP6, HDAC10, HDAC7,
HGS, HNRNPL, HNRNPUL1, HNRNPUL2-BSCL2, IMPDH1, INF2, INO80E, INPPL1, INTS1, IRAK1, IRF2BP1, ISY1-RAB43, JADE2, KDM2A, KDM5C, KHSRP, KIFC2, KLF13, KLF16, KLHL17, KMT2B, KMT2D, LDB1, LEMD2, LENG8,
LMF2, LRCH4, LRFN4, LRP10, MAFK, MAN1B1, MAN2C1, MAP2K2, MAP3K11, MAP7D1, MAPK8IP3, MAPKAPK2, MAZ, MBD3, MBD6, MED12, MED15, MED25, MGAT4B, MINK1, MLLT6, MOGS, MTA1, MTA2, MXD4,
MYBBP1A, MYH9, MYO9B, NACC1, NBEAL2, NCOR2, NDOR1, NELFB, NEURL4, NOP53, NOP9, NUCB1, NUMA1, NUP210, OGFR, PACS1, PBX2, PCNX3, PFKL, PIEZO1, PITPNM1, PKD1P1, PKN1, PLEKHM2, PLXNB2,
PNPLA6, POLG, POLRMT, POM121, PPAN-P2RY11, PPP1R12C, PPP1R9B, PPP6R1, PPP6R2, PRKCSH, PRPF19, PRR12, PRRC2A, PTBP1, PTGES2, PTPA, PTPN23, RAB1B, RAB35, RAB5C, RABL6, RALGDS, RAPGEF1, RAVER1, REPIN1,
REXO1, RHOT2, RNF40, RNF44, RNPEPL1, RP11-1212A22.1, RP11-958N24.1, RPS6KA4, RUSF1, SART1, SBF1, SBNO2, SCAF1, SCAP, SCRIB, SCYL1, SDF4, SEC16A, SENP3, SEPTIN9, SETD1A, SETD1B, SF1, SF3A2, SGSM2,
SH2B1, SH3BP1, SH3BP5L, SH3GLB2, SIN3B, SKI, SKIC2, SLC2A4RG, SLC38A10, SLC4A2, SMARCD2, SMG5, SNAPC4, SNRNP70, SRCAP, SREBF1, SREBF2, SRRM2, SRRT, STAT6, STK11, STRN4, SUN2, SUPT5H, SUPT6H,
SYMPK, SYVN1, SZRD1, TAF1C, TAOK2, TAP2, TBC1D9B, TCIRG1, TELO2, TEPSIN, TGFB1, TLE5, TLN1, TMC6, TMEM250, TMEM94, TNK2, TNRC18, TPCN1, TRABD, TRAF7, TRAPPC10, TRAPPC14, TRIM28, TSC22D4,
TUBGCP6, TYK2, U2AF2, UBTF, ULK1, UPF1, USF2, USP19, WASH2P, WDR6, WDR81, WDTC1, XAB2, ZBTB7B, ZC3H7B, ZDHHC8, ZMIZ2, ZNF316, ZNF512B, ZNF598, ZNF646, ZNF768, ZNF865, ZSWIM8
